Phenotype: abnormal Paneth cell morphology
Species: Mus musculus
Database: Mouse Genome Informatics, Mammalian Phenotype annotations of single-gene genotypes
Description: any structural anomaly of the large secretory cells containing coarse granules found at the base of the crypts of Lieberkuhn in the small intestine
Identifier: MP:0004843
Synonyms: abnormal Davidoff cell morphology; abnormal Paneth granule cell morphology
Parent terms: is a abnormal small intestine crypts of Lieberkuhn morphology
Child terms with annotated genes: abnormal Paneth cell number (10); ectopic Paneth cells (1)

Genes whose perturbation gives this phenotype (9):
- Atg16l1 (autophagy related 16 like 1): Atg16l1<Gt(BC0122)Wtsi>/Atg16l1<Gt(BC0122)Wtsi> PMID:18849966; Atg16l1<Gt(XR0164)Wtsi>/Atg16l1<Gt(XR0164)Wtsi> PMID:18849966
- Fen1 (flap structure specific endonuclease 1): Fen1<tm1Rak>/Fen1<+> PMID:12119409
- Hprt1 (hypoxanthine phosphoribosyltransferase 1): Hprt1<tm1(CAG-NRIP1)Vcls>/Hprt1<+> PMID:24667635; Hprt1<tm1(CAG-NRIP1)Vcls>/Y PMID:24667635
- Lpo (lactoperoxidase): Lpo<em1Zlu>/Lpo<em1Zlu> PMID:34127712
- Nrip1 (nuclear receptor interacting protein 1): Nrip1<tm1Mpk>/Nrip1<tm1Mpk> PMID:24667635
- Rnase4 (ribonuclease, RNase A family 4): Rnase4<em1Zpxu>/Rnase4<em1Zpxu> PMID:38987259
- Sec23b (SEC23 homolog B, COPII coat complex component): Sec23b<Gt(AD0407)Wtsi>/Sec23b<Gt(AD0407)Wtsi> PMID:22745161
- Spdef (SAM pointed domain containing ets transcription factor): Spdef<tm1.2Cle>/Spdef<tm1.2Cle> PMID:19549527
- Yipf6 (Yip1 domain family, member 6): Yipf6<M1Btlr>/Y PMID:22802641; Yipf6<M1Btlr>/Yipf6<M1Btlr> PMID:22802641

Further genes annotated to more specific terms (8):
Usp22 Tvp23b Cbfa2t2 Foxl1 Mex3a Htr2a Agr2 Myc
